ZNF205 (zinc finger protein 205)
Homo sapiens, ChEA3 tissue library, lung

Content: genes co-expressed with the factor in samples of this tissue

Co-expressed genes (300):
FBXL19, POLDIP2, GFER, ESRRA, NEURL4, MAZ, OPLAH, TRAF7, ZNF768, ALX3, GIPC1, ZNF598, PPP1R16A, SCRIB, FADD, STUB1, TELO2, SLC2A4RG, SCAF1, SAPCD1, CAPN15, RABL6, HGS, TRIOBP, PPP1R9B,
JMJD8, ZNF787, NELFB, ZNF865, HSF1, PDPK2P, CDK3, ARL6IP4, RECQL4, ZSWIM9, WDR24, AC213203.1, SIX5, KLC2, SLC25A10, PICK1, PERM1, MGAT4B, NR2F6, PPP1R14B, ECI1, DVL1, VARS1, CEP131, RP11-27I1.4,
PES1, TMEM61, GAPDHS, PCNX3, TMEM54, E2F4, PCBP2, KLF16, RP11-551L14.8, RPUSD1, ZBTB45P2, AXIN1, RITA1, DDX54, ATG101, RNF26, ZMYND19, FOXK2, PLCB3, TUBA1B, BEND3P3, CORO1B, DNASE1L2, RNF40, TMEM184B,
RCC1L, LRRC45, KRTAP5-2, RCN1, ZNF629, ATAD3A, RP11-250H24.2, UBALD1, CDRT15, MTA1, CENPB, MEX3D, ADAM21, NACC1, RP11-309L24.4, TRMT61A, ZFP41, ABHD16B, C8orf82, TBL3, GPAA1, EDC4, FAM86FP, KCTD11, CTC-281F24.5,
CDRT15P1, TMEM250, PINK1, DUS1L, ZNF316, ALYREF, VPS51, BOP1, CPSF1P1, FAM151A, U2AF2, INTS1, IER5L, CCL27, AC243587.1, HMGN2P5, RNF2P1, LMNB2, MRGBP, LSM14B, SPINDOC, AC010642.2, PRR22, FAAP100, TCF3,
PRMT2IP, CPTP, AL450992.6, RP11-392E22.5, REPIN1, OR7E14P, PGP, AHCY, FNDC10, TTC36, TRIM28, PFN1P6, SMIM10L2B, SLC25A22, POFUT1, NAT14, ZBTB45P1, MEN1, FBP2, ZNF512B, SAPCD2, AC093724.2, OGFOD2, RHBDL1, DAGLA,
E4F1, IFRD2, RPS6KA4, PFN1P3, TEDC2, FDPS, SCYL1, TTLL12, RP11-723O4.3, GPS1, RP11-404P21.9, GJB4, HAND2, TDH, AC023908.1, EEF1A2, GPAA1P1, AC018804.6, ENHO, RANGAP1, SLC4A2, ZNF282, RP11-690I21.3, PYY2, CANT1,
CERS2, OR5BA1P, OR6E1P, CTB-50L17.10, ATXN7L3, MRPS2, ISOC2, RP11-402G3.3, DYNC2I2, AP3D1, PFN1P8, MSH5-SAPCD1, ARFGAP1, RP11-346J10.2, POLD1, DFFBP1, FAM25BP, RP11-145E5.5, IFITM4P, CIZ1, RP11-508N22.9, AGRN, RP11-141C7.2, TAF6L, MLST8,
AGAP10P, PAQR4, FAM25A, AC009120.3, FOXD3, PFN1P4, GJD3, CCDC86, BAG6, SMIM45, AC131097.4, PIK3R2, DRICH1, FAM91A1, AC090774.2, SRSF9, TRIM26BP, WASHC2FP, HIRA, LONP1, PCBP2P1, USP5, KRT18P60, RAB35, FXYD6-FXYD2,
RP11-84A14.6, PRSS22, NUP210P3, CSPG4P5, XX-FW81066F1.2, DEFB109B, RP13-210D15.4, BCRP1, PELP1, CTC-250P20.2, RP1-172H20.4, CLDN34, RP3-511B24.5, KLHL17, OGFR, HCG22, GPR79P, SART1, CLUH, BMS1P7, ENPP7P7, ULK4P3, EPN3, MTX1, LIAT1,
RP11-402G3.5, SMARCB1, BMS1, PRMT5, PKP3, AC027682.1, MROH6, GRIFIN, RP11-1281K21.2, CTD-2285G11.1, REP15, AC073464.7, CYP4A26P, RP11-741G21.1, SLC52A2, SLC25A1, LGALS9DP, MGAT2, OR5BK1P, MBLAC1, RP11-40F6.1, RP11-1280N14.3, PGAM2, TOMM40, AQP2,
RP11-131M6.1, RP11-672F9.1, AC007272.3, KRT8P47, AC055876.1, OR8T1P, RP11-192N10.2, RP11-481L19.3, LRRC59, CTC-312O10.2, STRIP1, BMS1P21, RHOXF1P1, RP11-182J1.14, OR6U2P, MRPL35P3, FAM234A, RP11-727A23.8, PTP4A1P6, LA16C-60H5.7, TSSK2, BTBD2, RP11-481L19.2, ZBTB12, UNC45A
